Organism: Homo sapiens
Source: ChEA3 tissue library, urinary
Content: genes co-expressed with the factor in samples of this tissue

Co-expressed genes (300):
PUS7L, ZNF224, DDHD1, ZNF37A, CYB5R4, ZNF519, B4GALNT2, ERVW-1, LCLAT1, NOPCHAP1, TIGD1, ALG11, FRK, CCDC144BP, TEX9, IGFL4, CCDC125, POU5F2, ZNF480, KPNA5, EFCAB3, INTU, RPAP2, ZNF37BP, STK33,
AL023806.1, ZNF585A, TPH2, CCDC169, ZNF736, MIPOL1, FAM241A, ATP9B, CFAP69, AKR1B15, ZNF670-ZNF695, TBC1D32, MTRFR, ODF2L, ADAM32, KYNU, ASTN2, NXNL2, ZC3H11D, PRDM7, UNC80, FGF13, FAM228B, EFHC1, CSPG4P12,
UGGT2, SLC22A25, CCDC144A, ZNF471, MCM9, ZNF493, ZSCAN30, SPATA6L, BCAS3, GADL1, ANKRD20A19P, SCART1, SZT2, CCDC122, PPIP5K2, POFUT3, ALPK1, AC008072.1, TMC2, ZDHHC15, LINS1, POC1B, TRAPPC3L, ZBTB37, KIAA1328,
SRD5A1, ZNF562, AP002962.1, REV3L, SLFN12L, C4BPB, ZNF225, EPPIN, SULT1B1, KCNV1, RP11-47I22.4, WDPCP, RP1-76C18.1, TECRL, RP11-484L7.2, CYB5R5, ZNF571, EFCAB6, DNAJC10, SHISA9, CAPS2, INO80C, SHC4, LCN15, AC073333.1,
ADAMTSL3, ZNF200, USP33, TMEM212, ZFP14, FSIP2, PGBD2, FBXO15, NAPG, ZNF780B, RP11-749H20.3, RP11-453N18.1, ASB3, NEGR1, GSTO2, C8orf34, OLA1P3, CCDC30, KLRD1, ZNF470, DLEU1, RDH16, ZNF280D, TCAF2, CTD-2554C21.2,
DYNAP, ZNF546, CCDC83, WHAMMP3, CCDC90B, MYLK3, HLA-DQA1, APOL4, CLN5, KIAA2012, ZNF529, RPL3L, HELB, CLASP2, NFX1, CTD-2311M21.2, RASEF, SFT2D2, HTRA4, RP11-124L9.2, TTC7B, ZNF611, RP11-455G16.1, LIMD1, POTEC,
SPTLC3, HLA-L, TMEM182, GALR1, RP11-9J18.1, NEDD4, PRDM5, AMN1, RNASEL, REDIC1, ZNF81, HTN1, TOGARAM1, PATE4, CYP46A1, HTN3, RP11-1023L17.1, RP11-536C10.3, TPRXL, SNX18P3, MYORG, ABCC9, LINC00680, FER, FAM47E,
THADA, RP11-646I6.3, GOLGA2P5, TPM3P9, ACSF3, USP15, CMSS1, PIK3C3, PARP15, CECR7, UTS2B, ABCA9, ZNF429, PCDHA4, ADGB, ATP10B, TRIM4, SERPINA10, CDKL5, WTIP, C12orf60, AC000367.1, MON2, CSMD3, STK31,
C12orf76, ANGEL2, TBCK, TTC34, NBPF9, ICE2, PDE6A, TEX35, CPLANE1, SHPRH, IQCF3, METTL8, GLB1L3, HACE1, ALG10B, CYP3A5, CHRM5, AC009060.1, MGA, RP11-705C15.2, LRRTM4, ARHGAP15, ALOX12P2, ZNF573, RP5-1063M23.3,
AL136097.1, LHFPL5, INTS6, CRACR2A, WHAMMP2, VNN3P, ACOT11, ZNF333, FAM111B, SOD2, KCNB1, VPS13B, ZNF788P, ASB4, FNTA, RP11-308D16.2, STK3, REL, RANBP17, LINC02898, TTC6, KCNE4, ESR2, GDAP2, CEP192,
PEAK1, RAD51B, GCSAML, RGPD5, PFN1P2, DELEC1, ZNF268, RP11-10O17.1, ZNF284, EML6, RGSL1, USP6, WDR7, ZNF460, ZNF549, ZNF717, PPP5D1P, RP11-619A10.1, CTCFL, EYS, RABGAP1L, KLF8, CA5B, SMG1P3, NF1,
RP11-726G1.1, NHLRC2, FBXL4, RP11-15J10.8, FAM227B, ALMS1, RP11-176H8.1, ZNF426, DOP1A, GK5, ZFP30, TOGARAM2, NUBPL, DGKE, ST8SIA1, TBC1D8B, CACNB4, BIRC6, ZNF568, RICTOR, FAM106A, ZNF790, BX004987.1, SPINK9, CATSPERB

Transcription factor: ZNF780A (zinc finger protein 780A)
